# calcium-induced calcium release activity

Organism: Macaca mulatta
Source: Gene Ontology annotations
Aspect: molecular function
Evidence codes: IEA electronic annotation

Enables transmembrane transfer of calcium ions from an intracellular store to the cytosol on induction by increased calcium concentration.

Genes annotated directly: enables, IEA (4):
- BNIP1 (BCL2 interacting protein 1)
- PKD2 (polycystin 2, transient receptor potential cation channel)
- RYR1 (ryanodine receptor 1)
- RYR2 (ryanodine receptor 2)

Further genes annotated to more specific terms (1):
- RYR3 (ryanodine receptor 3)

Identifier: GO:0048763
Parent terms: is a intracellularly gated calcium channel activity
Child terms with annotated genes: ryanodine-sensitive calcium-release channel activity (3)
